NANOGP8 (Nanog homeobox retrogene P8)
Homo sapiens, ChEA3 tissue library, lung

Content: genes co-expressed with the factor in samples of this tissue

Co-expressed genes (300):
PRSS1, PRSS3P2, CTD-2611O12.6, RPS15AP34, RP11-263I1.1, PRSS2, PRSS3P5, LL0XNC01-73E8.1, RP11-613M5.1, RP11-390F4.2, RPL12P48, RP11-212D19.5, ZNF663P, TACR3, OR9N1P, MTND5P30, NUDT19P5, GHRL, CTAGE3P, MTCO3P22, RP11-713H12.2, RP1-27C22.1, SLC38A11, KRT126P, MTND4P24,
CTC-559E9.12, MTRNR2L3, LGR5, ZSCAN5DP, ACER2, GKN1, AC073610.5, EPS8L3, SHISA6, TOX3, TMEM238L, TM4SF5, PTPRN2, SLC2A3P1, TFF1, RP1-309K20.6, FUT9, CIMIP4, RP11-98H4.4, PHYHIPL, NR0B2, PRKCG, MTCO1P12, MUC6, RP11-113C12.8,
A4GNT, CCKAR, RP1-21O18.3, C9orf152, UBE2V1P3, ISX, RP1-37E16.12, PIGZ, ALG1L3P, AC005094.2, DNAJC19P8, CTC-398G3.6, PAQR8, MRPS6P4, RP11-306I1.1, RAB25, RPS12P24, DUXB, OR9A1P, AC114973.1, LEMD1, SIM2, MUC3A, MTATP6P30, NPHS2,
OR51B5, RP11-382N13.4, HS3ST5, MUC5AC, RP11-512N21.1, CTD-2530H12.5, RP11-162G10.1, FOXP4, BCL2L14, GCNT1, MTND4P28, RP11-731C17.1, OSTCP8, CTB-63M22.1, TRIM24, TRIM71, RP11-346C16.1, UGT1A11P, TMEM38A, AC072061.2, HNRNPA1P68, SPACA5, RP11-1396O13.2, RP11-452N17.1, KRT18P6,
IGBP1P5, BEND7P1, RP11-443C10.3, ONECUT3, RPL31P53, OR51A4, CTD-2616J11.15, RP11-73B2.3, RPS26P24, MTRNR2L10, RP3-495O10.1, TFF2, GS1-69O6.1, MTND4P2, XXBAC-BPG118E17.10, COX6B1P2, RP11-719C20.1, RP11-75A5.1, RP11-588D3.1, CTB-118P15.3, MTCO2P7, ARAFP2, OR8J3, TRIM51JP, VN1R79P,
RP1-140K8.3, RP1-31B8.1, FABP12, COLGALT2, RP11-118H4.3, IFNA17, RPL31P13, FAM47DP, RP11-286B5.1, IL25, OFD1P7Y, PHB1P12, RP11-12D5.4, SLC9B1P1, AC091069.1, OR4T1P, OR2F1, NDUFA12P1, CCNT2P1, CAPN6, BTNL3, KLF3, DRAXINP1, RP11-111G20.3, RPL23AP92,
MTCO1P7, TAAR8, DLGAP1, RABEPKP1, SETP16, RP1-292L20.2, SLC25A39P1, CTB-10G5.1, RP11-323A7.1, MTATP6P24, MTND5P11, CHIAP3, RP11-298E10.1, RP11-553E24.1, SPATA16, OR7E83P, TPMTP3, MTCO3P9, SOX9, RP11-1J11.1, RP11-151M7.1, RP11-551G24.2, TUBB8P4, AC106901.1, ABCD1P4,
TAS2R39, ALDOB, AL133247.3, OR9A3P, KIAA1217, RP11-583F24.7, PRAMEF31P, FNDC8, DEFB129, OR4K4P, PRDM16, WI2-88277B6.1, HSPE1P13, RDH12, BAHCC1, OR2G2, KRTAP10-6, PLA2G2A, OR2T33, PNLIPRP2, RP11-505O17.1, RP11-311D14.1, USP12PY, OR3A4P, UBFD1P1,
TUBB8P2, NLGN1, BACE2, GPT2, AC091813.2, OR13C5, OR13C9, PIK3C2G, RP11-402L1.12, PAGE3, NIPA2P2, RP11-38C17.1, RP11-641D5.1, OR52L2P, COX6CP5, VGLL4, RNF183, RP3-437C15.2, EDAR, OR2W5, SLC4A4, RP11-757O6.4, RP11-1137G4.5, UBE2V1P11, RP11-300D11.3,
RP11-151H2.3, PCGF7P, RP11-216N14.10, CST9L, MAML3, ZNF608, MIA3, BP-2168N6.1, TPRKBP1, RP11-1223D19.6, REG1CP, FKBP9P1, AC098826.4, ZKSCAN1, CLDN18, NR2F2, CTC-459F4.7, RP11-814M22.2, AC104389.31, PPDPF, SH3YL1, TCF7L2, RP11-1267H10.1, RHOXF1P2, EBAG9P1,
HID1, CYSTM1, OR7A3P, RP11-1035H13.3, KB-1562D12.2, RP11-338N12.1, TUBB8P7, KRTAP26-1, KRTAP5-8, RBM22P1, RP11-265D19.8, RPLP2P1, DUOX2, GATA6, NT5C1B-RDH14, RP11-632C17__A.1, RP11-774G5.1, ARFGEF3, CTD-2132H18.5, PLEKHH1, OR2T35, HTR5A, AC007237.2, HMGB3P3, RP11-43P8.2,
RP11-359H3.4, AC016708.2, C10orf120, FUNDC2P3, RP11-583F24.6, RP11-163O19.1, RPL35AP3, PLA2G10, LGMNP1, RP11-48B3.2, PLAGL2, SORCS1, UBE2CP1, RPL32P29, POLR1D, PNMA2, TRAF3IP2, MTCO2P17, CTB-1144G6.5, NMNAT1P5, CNN3P1, MTND4P31, RPL12P36, BPTF, MTND5P17
